Disease: protein S deficiency
Species: Mus musculus
Database: Alliance of Genome Resources disease annotations
Description: A thrombophilia that is characterized by increased risk of developing abnormal blood clots.
Identifier: DOID:2451
Synonyms: hereditary thrombophilia due to protein S deficiency; protein S deficiencies; protein S deficiency disease
Parent terms: is a thrombophilia; is a blood protein disease
Child terms with annotated genes: autosomal dominant thrombophilia due to protein S deficiency (1); autosomal recessive thrombophilia due to protein S deficiency (1)
Evidence codes: IEA electronic annotation

Associated genes (2):
- Pros1 (protein S (alpha)): implicated via orthology, IEA based on PROS1 (Hsa)
- Tfpi (tissue factor pathway inhibitor): implicated via orthology, IEA based on TFPI (Hsa)
